PHF21A (PHD finger protein 21A)
Homo sapiens, GTRD 20.06

Method: at least one ChIP-seq meta-cluster of the factor in the promoter, -1000 to +100 bp from the transcription start site

Bound genes (316):
AC004771.3, AC004908.2, AC005342.1, AC010271.2, AC013549.3, AC019257.2, AC068389.2, AC090559.2, AC092171.4, AC114956.1, AC239799.1, ACBD5, ACO2, ACVR1, ACVR2A, AFMID, AGTPBP1, AKTIP, AL133343.1, AL136131.3, AL160291.1, AL353801.3, AL360182.2, AL451085.1, AL645941.1,
ANG, AP001005.3, AP001107.3, AP001267.2, ARHGEF12, ARID1A, ATG3, ATP5F1E, AZGP1P2, B4GAT1, B4GAT1-DT, BCL9L, BHLHE40, BRD2, BRMS1, BRWD1, C16orf89, C5orf34, CA11, CAMKMT, CAMSAP2, CAMTA2, CAPN10, CARHSP1, CARHSP1-DT,
CAST, CAT, CBLN1, CBX2, CCDC191, CCDC88A, CCDC88C, CCN1, CCNG2, CDC40, CDCA7, CHEK2, CLDN14-AS1, CLOCK, CNBP, COX16, CRBN, CRYZL1, CSNK1D, CTDSP2, CTIF, CTNNB1, CTTNBP2, CYP1B1-AS1, CYP2R1,
DAPK1, DBP, DDIT4, DIP2A, DNAJB5, DNAJB5-DT, E2F3, EBF4, EIF2S3, ELAC1, EMC9, ENSG00000004866, ENSG00000105889, ENSG00000159247, ENSG00000171570, ENSG00000202360, ENSG00000206828, ENSG00000215790, ENSG00000223508, ENSG00000225938, ENSG00000226819, ENSG00000228323, ENSG00000232912, ENSG00000233825, ENSG00000237279,
ENSG00000238123, ENSG00000243479, ENSG00000253258, ENSG00000253552, ENSG00000254791, ENSG00000255568, ENSG00000264538, ENSG00000266304, ENSG00000267699, ENSG00000269038, ENSG00000271616, ENSG00000272677, ENSG00000272969, ENSG00000277583, ENSG00000277755, ENSG00000279306, EPB41, ERCC1, ESCO2, ETS2, FADS3, FAHD1, FAM135A, FAR1, FARP2,
FAT1, FBXO21, FBXO25, FBXO33, FGFR4, FOSL2, FRG1HP, FZD1, GAL3ST4, GAPVD1, GBA1, GFER, GNAS, GPR107, HAGH, HDAC7, HELLS, HERPUD1, HEY1, HIC1, HLA-DMA, HNRNPD, HSCB, ICE1, IL10RA,
IMPA2, IRGQ, ISL2, ITGA3, ITSN1, JMJD1C, JMJD4, KBTBD11-AS1, KBTBD7, KCNH2, KDM3A, KEAP1, KIAA0319, KLHDC9, KMT2A, LINC01126, LINC01547, LINC02366, LIPT2-AS1, LMNB1, LMNB1-DT, LOC101928796, LOC102723971, LOC124900275, LOC283683,
LRP12, LRRC27, LRRC32, LRRC7, MACO1, MALT1, MEF2A, MEIS1, MID1IP1, MIR22HG, MME, MNX1, MOAP1, MOV10, MPV17L2, MSANTD2, MSANTD2-AS1, MXI1, MYADM, NAA16, NADK, NDUFS7, NKAPP1, NOTCH2NLA, NR2C1,
NR2F2-AS1, NUDT15, OR1AB1P, OSER1, OSER1-DT, PAFAH1B3, PALS1, PATL1, PCBD1, PCOLCE, PCOLCE-AS1, PDCD6IPP2, PGAP6, PHF21A, PHF5A, PIGQ, PIK3C2B, PLCXD2, PLEKHM3, PNRC1, POLD3, POLDIP3, POU3F2, PPP6R1, PREPL,
PRKCE, PSPH, PTGDS, PWWP2A, PYCR1, QTRT2, RAB39A, RAB4B, RABGAP1, RASIP1, RASSF4, RBPJ, RERE, REX1BD, RHCE, RIOK2, RNASE4, RNF187, RNFT2, RNPEP, ROR2, RPA1, RPL32, RPL32P3, RPS6KL1,
RRM2, RWDD1, S1PR1, SACK1A, SAPCD2, SCAPER, SCN9A, SERPINH1, SF1, SHOX2, SLC12A5, SLC12A5-AS1, SLC22A11, SLC25A36, SLC35F2, SLX9, SMIM15, SMYD4, SNAP47, SPRING1, SRRM5, SSBP2, ST7-OT4, STARD3NL, STPG1,
SYNCRIP, SYT8, TBC1D4, TCOF1, TDRKH, TDRKH-AS1, THEM6, TIGAR, TK1, TMEM181, TMEM243, TMEM41A, TNRC18, TOR3A, TRIM2, TRIM26, TRIOBP, TSPAN14, TTL, TXNRD2, UBAP1L, UBE2D4, UHRF1, UPP2, URGCP,
VEGFA, VIM, VPS37D, WASF1, WDR73, WDR81, WHAMM, WNK4, WWP1, ZBTB32, ZEB2, ZFP36L2, ZNF555, ZNF576, ZNF596, ZNRF2
